MXI1 (MAX interactor 1, dimerization protein)
Homo sapiens, ChEA3 tissue library, pancreas

Content: genes co-expressed with the factor in samples of this tissue

Co-expressed genes (300):
TCP11L2, GYPC, HBB, ADIPOR1, MBNL3, MKRN1, SNCA, BPGM, ALAS2, FHDC1, YOD1, HBA2, DCAF12, LILRA1, CYRIA, CA1, PNRC1, EPB41, H2AC16, GIMAP1, GIMAP6, HBM, TYROBP, ERG, GYPA,
EVI2B, C19orf38, HCK, AIF1, RASSF2, CCL14, TRAK2, NKG7, BNIP3L, ZNF75A, RCSD1, FABP4, FECH, PPP1R16B, GIMAP4, MBD2, C1orf162, BCL6B, TFEC, SASH3, H4C13, C1orf115, CD48, ARHGEF6, SPTA1,
HBA1, IRF8, PHOSPHO1, CALHM6, HECA, IKZF1, SMAP2, CD52, IFIT1B, RAB8B, GIMAP5, LCP2, GIMAP7, PIK3R5, GAPT, FAM107A, STAP1, H2BC14, ZEB1, TRGC2, PTPRCAP, ZEB2, HEMGN, ZNF366, AHSP,
CYTIP, RXFP2, KLF1, FCGR3A, TAGAP, S100A12, STK17B, KLRB1, ZNF831, SNX20, MMP8, FBXO7, CD5L, ARHGAP25, S100A9, CLECL1, GIMAP8, ABI3, TBX21, AQP9, APBB1IP, FGR, H2AC14, MNDA, CLEC10A,
FPR1, MATK, HCLS1, RPS27, DOCK2, NHSL2, AL078584.1, MPEG1, PREX2, HBD, GVINP1, S100A8, IK, PIK3CG, FPR2, NRN1, NCF2, ADGRE3, JAML, IRF2, PRKCH, GMFG, LSP1, EPB42, TIPE2,
SIGLEC17P, DOCK8, ZCCHC7, STX11, GZMB, CASP1, SLA, CX3CR1, SLC25A37, CD53, PLEK, CLIC2, H3C11, BCL2A1, GZMA, CYBB, NFATC3, CCDC69, THEMIS2, RASSF3, NCKAP1L, H2AC20, WAS, RP11-206L10.8, PALMD,
GYPB, AC013264.1, MEOX2, PCMTD1, H1-3, HNRNPA3P6, TASL, MSX2P1, EVI2A, SIGLEC9, P2RY13, RP11-849F2.7, LILRA4, BCL2, SPI1, LYN, TENT5C, NFATC2, AC079325.6, GNLY, TCF15, CD300E, SIGLEC7, H2AC8, RNF144B,
LAIR2, TNFSF8, IGHV4-34, SP140, MIER1, TRIM58, RIPOR2, BCL11A, FGFBP2, GZMH, IGKV2-30, LRRK2, LCP1, GBP5, CD180, ECSCR, RP11-582E3.4, RASSF5, FCN1, IRF4, FCGR1A, CD244, CD2, MS4A3, ITGA4,
H2AC21, RABEP1, XXBAC-BCX360G3.2, XXBAC-BPG554J19.2, GIT2, CTD-2007N20.1, FAM117B, TRIM10, KDM7A, LPL, PREX1, HLA-DPB1, TRAT1, LY86, CCL4, H2AC17, LRRC25, CELF2, CEACAM21, BCL2L2-PABPN1, CYFIP2, TRAF3IP3, DNASE1L3, AC127070.1, IL16,
FNBP1, BTK, H4C6, NCF1, IGLL5, CD300A, FCGR3B, TMEM71, MEFV, JCAD, NLRC4, MIMS2, TRAC, GPR174, CST7, ANP32B, SPIC, CD86, PRKCB, RIOK3, MARCHF1, XXBAC-BPG541D20.6, FYB1, CNOT6L, AOAH,
SSH2, AC005086.3, CD160, TXLNB, AKNA, MEF2C, IRAG2, MYO1G, CDYL, PTPN22, GNGT2, PROK2, RP4-641G12.3, WDR49, NCF1B, PRKCQ, LST1, RASGRP4, TBCEL, FGL2, FLACC1, PALM2AKAP2, SKAP1, DOK2, STK10,
TNMD, SH2D2A, GNA14, ARL11, IPCEF1, ATXN1, GAB3, GIMAP2, GCA, FOXO3, UBASH3A, TNF, PRF1, KIR2DL3, AC084219.2, GPSM3, BCL11B, CEACAM3, NACA, ARHGAP31, ARHGDIB, THEMIS, ZCCHC2, APOL3, NCR1
